Organism: Danio rerio
Source: Gene Ontology annotations
Aspect: cellular component
Evidence codes: EXP inferred from experiment; IEA electronic annotation; ISS sequence or structural similarity

Genes annotated directly (8):
- apc (APC regulator of WNT signaling pathway): located in, ISS
- cse1l (chromosome segregation 1 like): located in, EXP PMID:20933420; IEA
- kcnb1 (potassium voltage-gated channel subfamily B member 1): located in, IEA
- pkd2 (polycystic kidney disease 2): located in, ISS PMID:16551655
- popdc1 (popeye domain cAMP effector 1): located in, ISS; IEA
- rab13 (RAB13, member RAS oncogene family): located in, ISS
- slc30a5 (solute carrier family 30 member 5): located in, ISS; IEA
- tbcd (tubulin folding cofactor D): located in, IEA

GO term: lateral plasma membrane
The portion of the plasma membrane at the lateral side of the cell. In epithelial cells, lateral plasma membranes are on the sides of cells which lie at the interface of adjacent cells.
Identifier: GO:0016328
Parent terms: is a cellular anatomical structure; part of plasma membrane
